Organism: Homo sapiens
Source: Enrichr library PFOCR Pathways 2023
Set type: genes read from a pathway figure of a published paper
Resource: https://pfocr.wikipathways.org/

Genes (10):
CS, ENO1, ENO1B, ENO2, ENO3, LDHA, LDHB, LDHC, PGAM1, PGAM2

Gene set: PMC2537559 F3
Study: PMC2537559
